Compound: CARMUSTINE
Species: Homo sapiens
Database: DGIdb

Targets (11):
- ALDH1A1 (aldehyde dehydrogenase 1 family member A1): DTC
- CYP1A2 (cytochrome P450 family 1 subfamily A member 2): DTC
- CYP2C19 (cytochrome P450 family 2 subfamily C member 19): DTC
- CYP2C9 (cytochrome P450 family 2 subfamily C member 9): DTC
- CYP2D6 (cytochrome P450 family 2 subfamily D member 6 (gene/pseudogene)): DTC
- CYP3A4 (cytochrome P450 family 3 subfamily A member 4): DTC
- E2F1 (E2F transcription factor 1): NCI
- G6PD (glucose-6-phosphate dehydrogenase): PharmGKB
- GSR (glutathione-disulfide reductase): inhibitor; ChEMBL, TEND, TdgClinicalTrial
- MGMT (O-6-methylguanine-DNA methyltransferase): CIViC
- PLAU (plasminogen activator, urokinase): NCI
